Transcription factor: EGR2 (early growth response 2) (part 3 of 4)
Species: Homo sapiens
Database: TFLink, small- and large-scale evidence

Targets, continued:
MRE11, MRFAP1, MRFAP1L1, MRGBP, MRGPRX1, MRI1, MRM1, MRM3, MRNIP, MROH1, MROH2A, MROH5, MROH6, MROH7, MROH8, MRPL1, MRPL10, MRPL11, MRPL12, MRPL14, MRPL16, MRPL18, MRPL19, MRPL2, MRPL24,
MRPL28, MRPL3, MRPL30, MRPL32, MRPL34, MRPL35, MRPL36, MRPL37, MRPL38, MRPL39, MRPL4, MRPL40, MRPL41, MRPL43, MRPL44, MRPL45, MRPL49, MRPL50, MRPL51, MRPL52, MRPL54, MRPL55, MRPL57, MRPL58, MRPL9,
MRPS12, MRPS14, MRPS15, MRPS16, MRPS17, MRPS18A, MRPS18B, MRPS18C, MRPS2, MRPS23, MRPS24, MRPS25, MRPS26, MRPS27, MRPS28, MRPS30, MRPS31, MRPS33, MRPS34, MRPS5, MRPS6, MRPS7, MRPS9, MRS2, MRTFA,
MRTFB, MRTO4, MSANTD1, MSANTD2, MSANTD3, MSANTD4, MSC, MSH2, MSH3, MSH5, MSH6, MSI1, MSI2, MSL1, MSL2, MSL3, MSLN, MSLNL, MSMO1, MSMP, MSRA, MSRB1, MSRB2, MSRB3, MST1,
MST1R, MSTO1, MT-ND3, MT-ND4, MT-ND4L, MT-ND5, MT1X, MT2A, MTA1, MTA2, MTA3, MTAP, MTARC1, MTARC2, MTCH1, MTCH2, MTCL1, MTCL2, MTCL3, MTCP1, MTDH, MTERF2, MTERF3, MTERF4, MTF1,
MTF2, MTFMT, MTFR1, MTFR1L, MTFR2, MTG1, MTG2, MTHFD1, MTHFD1L, MTHFD2L, MTHFR, MTHFS, MTHFSD, MTIF2, MTIF3, MTLN, MTM1, MTMR1, MTMR10, MTMR12, MTMR14, MTMR3, MTMR4, MTMR7, MTMR9,
MTNAP1, MTNR1A, MTO1, MTOR, MTPAP, MTPN, MTR, MTRES1, MTREX, MTRF1, MTRF1L, MTRFR, MTRR, MTSS1, MTSS2, MTTP, MTURN, MTUS1, MTUS2, MTX1, MTX2, MTX3, MUC1, MUC12, MUC2,
MUC3A, MUC4, MUC5B, MUC6, MUL1, MUS81, MUTYH, MVB12A, MVB12B, MVD, MVK, MVP, MX1, MXD3, MXD4, MXI1, MXRA7, MXRA8, MYADM, MYB, MYBBP1A, MYBL1, MYBL2, MYBPC2, MYBPHL,
MYC, MYCBP, MYCBP2, MYCL, MYCN, MYD88, MYDGF, MYEOV, MYH10, MYH11, MYH14, MYH3, MYH7B, MYH9, MYL10, MYL11, MYL12A, MYL12B, MYL3, MYL4, MYL5, MYL6, MYL6B, MYL7, MYL9,
MYLIP, MYLK, MYLK2, MYLK3, MYNN, MYO10, MYO15A, MYO15B, MYO18A, MYO18B, MYO19, MYO1A, MYO1B, MYO1C, MYO1D, MYO1F, MYO1G, MYO3A, MYO5A, MYO5B, MYO5C, MYO7A, MYO7B, MYO9A, MYO9B,
MYOF, MYOM1, MYOM2, MYOM3, MYORG, MYOZ1, MYOZ3, MYPOP, MYRF, MYRFL, MYRIP, MYSM1, MYZAP, MZB1, MZF1, MZT1, MZT2A, MZT2B, N4BP1, N4BP2, N4BP2L1, N4BP3, NAA10, NAA15, NAA16,
NAA20, NAA30, NAA35, NAA38, NAA40, NAA50, NAA60, NAAA, NAALAD2, NAALADL2, NAB1, NAB2, NABP1, NABP2, NACA, NACAD, NACC1, NACC2, NADK, NADK2, NADSYN1, NAE1, NAF1, NAGA, NAGK,
NAGLU, NAGPA, NAIF1, NALCN, NALF1, NAMPT, NANOG, NANOS1, NANOS3, NANS, NAP1L2, NAP1L5, NAPA, NAPB, NAPEPLD, NAPG, NARF, NARS1, NARS2, NAT1, NAT10, NAT9, NAV1, NAV2, NAXD,
NBAS, NBDY, NBEA, NBEAL1, NBEAL2, NBL1, NBN, NBPF1, NBPF11, NBPF12, NBPF14, NBPF19, NBPF3, NBR1, NCALD, NCAM1, NCAM2, NCAPD2, NCAPD3, NCAPG, NCAPG2, NCAPH2, NCBP1, NCBP2, NCBP2AS2,
NCBP2L, NCBP3, NCDN, NCK2, NCKAP1, NCKAP5L, NCMAP, NCOA1, NCOA2, NCOA3, NCOA4, NCOA5, NCOA7, NCOR2, NCR2, NCR3, NCR3LG1, NCS1, NCSTN, NDC1, NDC80, NDE1, NDEL1, NDFIP1, NDFIP2,
NDNF, NDOR1, NDRG1, NDRG2, NDRG4, NDST1, NDST2, NDST3, NDUFA10, NDUFA11, NDUFA12, NDUFA13, NDUFA2, NDUFA3, NDUFA6, NDUFA7, NDUFA8, NDUFA9, NDUFAB1, NDUFAF1, NDUFAF2, NDUFAF3, NDUFAF4, NDUFAF5, NDUFAF6,
NDUFAF7, NDUFAF8, NDUFB10, NDUFB11, NDUFB2, NDUFB3, NDUFB4, NDUFB6, NDUFB7, NDUFC1, NDUFC2, NDUFC2-KCTD14, NDUFS2, NDUFS3, NDUFS6, NDUFS7, NDUFS8, NDUFV1, NDUFV2, NDUFV3, NEBL, NECAB1, NECAB2, NECAB3, NECAP1,
NECAP2, NECTIN1, NECTIN2, NECTIN3, NECTIN4, NEDD1, NEDD4, NEDD4L, NEDD8, NEDD8-MDP1, NEDD9, NEFH, NEFL, NEGR1, NEIL1, NEIL2, NEIL3, NEK1, NEK10, NEK11, NEK2, NEK3, NEK4, NEK5, NEK8,
NEK9, NELFA, NELFB, NELFCD, NELL2, NEMP1, NEMP2, NENF, NEO1, NES, NET1, NEU1, NEU2, NEU3, NEURL1, NEURL1B, NEURL2, NEURL4, NEUROD1, NEUROD2, NEUROD4, NEUROG1, NEUROG2, NEUROG3, NEXMIF,
NEXN, NF2, NFASC, NFAT5, NFATC1, NFATC2, NFATC2IP, NFATC3, NFATC4, NFE2, NFE2L1, NFE2L2, NFE2L3, NFIA, NFIB, NFIC, NFIL3, NFIX, NFKB1, NFKBIA, NFKBIB, NFKBID, NFKBIE, NFKBIL1, NFKBIZ,
NFRKB, NFS1, NFU1, NFX1, NFXL1, NFYA, NFYC, NGDN, NGEF, NGFR, NGLY1, NHEJ1, NHERF2, NHERF4, NHLH2, NHLRC3, NHLRC4, NHP2, NHS, NHSL1, NHSL2, NHSL3, NIBAN1, NIBAN2, NIBAN3,
NICN1, NID1, NID2, NIF3L1, NIFK, NIN, NINJ1, NINL, NIP7, NIPA2, NIPAL1, NIPAL2, NIPAL3, NIPAL4, NIPBL, NIPSNAP1, NIPSNAP2, NISCH, NIT1, NKAIN1, NKAIN2, NKAIN3, NKAIN4, NKAPD1, NKD1,
NKD2, NKG7, NKIRAS1, NKIRAS2, NKPD1, NKRF, NKTR, NKX2-1, NKX2-2, NKX2-5, NKX6-1, NKX6-2, NLE1, NLGN1, NLGN2, NLGN3, NLK, NLN, NLRC5, NLRP10, NLRP14, NLRP2, NLRX1, NMBR, NMD3,
NME1, NME2, NME3, NME4, NME7, NME9, NMI, NMNAT1, NMNAT2, NMNAT3, NMRAL1, NMRK1, NMRK2, NMT1, NMT2, NMU, NMUR1, NNMT, NNT, NOA1, NOAZFP, NOB1, NOC3L, NOC4L, NOCT,
NOD1, NOD2, NODAL, NOG, NOL11, NOL3, NOL4, NOL4L, NOL6, NOL7, NOL8, NOL9, NOLC1, NOM1, NONO, NOP14, NOP16, NOP2, NOP53, NOP56, NOP9, NOPCHAP1, NOS1AP, NOS2, NOSIP,
NOTCH1, NOTCH2, NOTCH2NLA, NOTCH3, NOTUM, NOVA1, NOVA2, NOX4, NOX5, NOXA1, NOXO1, NPAS1, NPAS2, NPAS3, NPAT, NPB, NPBWR2, NPC1, NPC2, NPDC1, NPEPL1, NPEPPS, NPFF, NPHP1, NPHP3,
NPHP4, NPHS1, NPIPB2, NPL, NPLOC4, NPM1, NPM3, NPNT, NPPB, NPPC, NPR1, NPR3, NPRL2, NPRL3, NPTN, NPTX1, NPTX2, NPY2R, NQO1, NQO2, NR1D1, NR1D2, NR1H2, NR1H3, NR1H4,
NR1I3, NR2C1, NR2C2, NR2C2AP, NR2E1, NR2F1, NR2F2, NR2F6, NR3C1, NR3C2, NR4A1, NR4A2, NR4A3, NR5A1, NR5A2, NR6A1, NRARP, NRAS, NRBF2, NRBP2, NRCAM, NRDC, NREP, NRG1, NRG2,
NRG4, NRGN, NRIP1, NRIP2, NRL, NRM, NRN1, NRN1L, NRP1, NRP2, NRROS, NRSN1, NRSN2, NRXN2, NRXN3, NSA2, NSD2, NSD3, NSFL1C, NSG1, NSG2, NSL1, NSMCE2, NSMCE4A, NSMF,
NSRP1, NSUN2, NSUN3, NSUN4, NSUN6, NT5C, NT5C1A, NT5C3A, NT5C3B, NT5DC1, NT5DC2, NT5DC3, NT5M, NTAN1, NTAQ1, NTF3, NTF4, NTHL1, NTM, NTMT1, NTMT2, NTN1, NTN3, NTN4, NTNG1,
NTNG2, NTPCR, NTRK1, NTRK2, NTRK3, NTSR1, NUAK1, NUAK2, NUB1, NUBP1, NUBP2, NUCB1, NUCB2, NUCKS1, NUCLEOLIN, NUDC, NUDCD1, NUDCD2, NUDT10, NUDT11, NUDT12, NUDT14, NUDT15, NUDT16, NUDT16L1,
NUDT18, NUDT19, NUDT2, NUDT21, NUDT22, NUDT3, NUDT4, NUDT4B, NUDT5, NUDT6, NUDT9, NUF2, NUFIP1, NUFIP2, NUMA1, NUMB, NUMBL, NUP107, NUP133, NUP153, NUP155, NUP188, NUP210, NUP214, NUP37,
NUP42, NUP43, NUP54, NUP58, NUP62, NUP62CL, NUP85, NUP88, NUP93, NUS1, NUTF2, NXF1, NXN, NXNL2, NXPE3, NXPH1, NXPH2, NXPH4, NXT1, NXT2, NYAP1, NYNRIN, OAF, OARD1, OASL,
OAT, OAZ1, OAZ2, OAZ3, OBSCN, OBSCN-AS1, OBSL1, OCA2, OCC1, OCEL1, OCIAD1, OCIAD2, OCLN, OCRL, OCSTAMP, ODAD1, ODAD2, ODAD3, ODAD4, ODC1, ODF2, ODF2L, ODR4, OFD1, OGA,
OGDHL, OGFOD1, OGFOD2, OGFOD3, OGFR, OGFRL1, OGG1, OGT, OLA1, OLFM1, OLFM2, OLFML2A, OLFML2B, OLFML3, OLIG1, OLIG2, OMA1, ONECUT1, ONECUT2, OPA3, OPLAH, OPN3, OPRD1, OPRL1, OPRM1,
OPTN, OR1N2, ORAI1, ORAI2, ORAI3, ORC1, ORC2, ORC3, ORC4, ORC5, ORC6, ORMDL1, ORMDL2, ORMDL3, OS9, OSBP, OSBP2, OSBPL10, OSBPL11, OSBPL1A, OSBPL2, OSBPL5, OSBPL8, OSBPL9, OSCAR,
OSER1, OSGEP, OSGIN1, OSGIN2, OSM, OSMR, OSR2, OST4, OSTC, OSTF1, OSTM1, OTOF, OTOG, OTOP2, OTUB1, OTUB2, OTUD1, OTUD4, OTUD5, OTUD7A, OTUD7B, OTULIN, OTULINL, OTX1, OVCA2,
OVOL1, OVOL2, OXA1L, OXCT1, OXGR1, OXLD1, OXNAD1, OXR1, OXSM, OXSR1, P2RX1, P2RX2, P2RX4, P2RX5, P2RX6, P2RX7, P2RY4, P2RY6, P3H1, P3H2, P3H3, P3H4, P4HA1, P4HA3, P4HB,
P4HTM, PA2G4, PAAF1, PABIR1, PABIR2, PABIR3, PABPC1, PABPC1L, PABPC4, PACRG, PACRGL, PACS1, PACS2, PACSIN1, PACSIN2, PADI1, PADI2, PADI4, PAEP, PAF1, PAFAH1B1, PAFAH1B2, PAFAH1B3, PAFAH2, PAG1,
PAGR1, PAICS, PAIP1, PAIP2, PAK1, PAK1IP1, PAK2, PAK3, PAK4, PAK5, PAK6, PALB2, PALD1, PALLD, PALM, PALM2AKAP2, PALM3, PALS1, PALS2, PAM, PAM16, PAMR1, PAN2, PAN3, PANK1,
PANK2, PANK3, PANK4, PANX1, PANX2, PAOX, PAPLN, PAPOLA, PAPOLG, PAPSS1, PAPSS2, PAQR3, PAQR4, PAQR5, PAQR7, PAQR8, PAQR9, PARD3B, PARD6A, PARD6B, PARD6G, PARK7, PARL, PARM1, PARN,
PARP1, PARP10, PARP11, PARP12, PARP14, PARP16, PARP4, PARP6, PARP8, PARP9, PARPBP, PARS2, PARVA, PARVB, PARVG, PASK, PATJ, PATL1, PATL2, PATZ1, PAWR, PAX2, PAX6, PAX9, PAXBP1,
PAXIP1, PBDC1, PBLD, PBRM1, PBX1, PBX2, PBX3, PBX4, PC, PCBD1, PCBD2, PCBP1, PCBP2, PCBP3, PCBP4, PCCA, PCCB, PCDH1, PCDH10, PCDH18, PCDH7, PCDH8, PCDH9, PCDHAC1, PCDHB16,
PCDHGA11, PCDHGC3, PCDHGC5, PCED1B, PCF11, PCGF1, PCGF2, PCGF3, PCGF5, PCGF6, PCID2, PCIF1, PCK2, PCLAF, PCLO, PCM1, PCMT1, PCMTD1, PCMTD2, PCNA, PCNP, PCNT, PCNX1, PCNX2, PCNX3,
PCOLCE, PCP4L1, PCSK1, PCSK1N, PCSK2, PCSK4, PCSK5, PCSK6, PCSK7, PCSK9, PCTP, PCYOX1, PCYOX1L, PCYT1A, PCYT2, PDAP1, PDCD1, PDCD10, PDCD11, PDCD2, PDCD2L, PDCD4, PDCD5, PDCD6, PDCD6IP,
PDCL3, PDE10A, PDE11A, PDE12, PDE1B, PDE2A, PDE3A, PDE3B, PDE4A, PDE4B, PDE4C, PDE4D, PDE4DIP, PDE5A, PDE6B, PDE6D, PDE6G, PDE7B, PDE8A, PDE8B, PDE9A, PDF, PDGFA, PDGFB, PDGFC,
PDGFD, PDGFRA, PDGFRB, PDHA1, PDHB, PDHX, PDIA2, PDIA3, PDIA4, PDIA5, PDIA6, PDIK1L, PDK1, PDK2, PDK4, PDLIM1, PDLIM2, PDLIM3, PDLIM4, PDLIM5, PDLIM7, PDP1, PDP2, PDPK1, PDPN,
PDPR, PDRG1, PDS5A, PDS5B, PDSS2, PDXDC1, PDXK, PDYN, PDZD11, PDZD2, PDZD4, PDZD7, PDZD8, PDZD9, PDZK1, PDZK1IP1, PDZRN3, PDZRN4, PEAK3, PEBP4, PECAM1, PECR, PEDS1, PEDS1-UBE2V1, PEF1,
PEG10, PELI1, PELI2, PELI3, PELO, PELP1, PEMT, PEPD, PER1, PER2, PER3, PERP, PES1, PEX1, PEX10, PEX11A, PEX11B, PEX11G, PEX12, PEX13, PEX14, PEX16, PEX19, PEX2, PEX26,
PEX3, PEX39, PEX5, PEX5L, PEX7, PFAS, PFDN2, PFDN4, PFDN5, PFDN6, PFKFB2, PFKFB3, PFKFB4, PFKL, PFKM, PFKP, PFN1, PFN2, PFN4, PGAM1, PGAM5, PGAP1, PGAP2, PGAP3, PGAP6,
PGBD2, PGBD4, PGBD5, PGCKA1, PGD, PGF, PGGHG, PGK1, PGLS, PGLYRP2, PGM1, PGM2, PGM2L1, PGM3, PGP, PGPEP1, PGR, PGRMC2, PGS1, PHACTR2, PHACTR3, PHACTR4, PHAF1, PHAX, PHB1,
PHB2, PHC1, PHC2, PHC3, PHETA1, PHETA2, PHF1, PHF10, PHF12, PHF13, PHF14, PHF19, PHF2, PHF20, PHF20L1, PHF21A, PHF21B, PHF23, PHF24, PHF3, PHF5A, PHF6, PHF7, PHF8, PHGDH,
PHIP, PHKA1, PHKA2, PHKB, PHKG2, PHLDA1, PHLDA2, PHLDA3, PHLDB1, PHLDB2, PHLPP1, PHLPP2, PHOSPHO1, PHOSPHO2, PHPT1, PHRF1, PHTF1, PHTF2, PHYH, PHYHD1, PHYHIP, PHYKPL, PI16, PI4K2A, PI4K2B,
PI4KA, PI4KB, PIANP, PIAS1, PIAS2, PIAS3, PIAS4, PIBF1, PICALM, PICK1, PIDD1, PIERCE1, PIERCE2, PIEZO1, PIEZO2, PIF1, PIGB, PIGBOS1, PIGF, PIGH, PIGK, PIGL, PIGM, PIGN, PIGP,
PIGQ, PIGR, PIGS, PIGT, PIGU, PIGV, PIGW, PIGX, PIGZ, PIH1D1, PIH1D2, PIK3AP1, PIK3C2B, PIK3C3, PIK3CA, PIK3CB, PIK3CD, PIK3IP1, PIK3R1, PIK3R2, PIK3R3, PIK3R4, PIK3R5, PIKFYVE, PILRA,
PILRB, PIM1, PIM2, PIM3, PIMREG, PIN1, PIN4, PINK1, PINX1, PIP4K2A, PIP4K2B, PIP4P1, PIP4P2, PIP5K1A, PIP5K1B, PIP5K1C, PIP5KL1, PIPOX, PIR, PIRT, PISD, PITHD1, PITPNA, PITPNB, PITPNC1,
PITPNM1, PITPNM2, PITX1, PITX2, PITX3, PIWIL2, PJA1, PJA2, PJVK, PKD1, PKD1L2, PKD2, PKD2L2, PKDCC, PKIA, PKIB, PKIG, PKM, PKMYT1, PKN1, PKN2, PKNOX1, PKNOX2, PKP2, PKP3,
PKP4, PLA2G12A, PLA2G12B, PLA2G15, PLA2G3, PLA2G4B, PLA2G4C, PLA2G6, PLA2G7, PLAA, PLAAT1, PLAAT3, PLAC8, PLAG1, PLAGL1, PLAGL2, PLAT, PLAU, PLAUR, PLBD2, PLCB1, PLCB2, PLCB3, PLCB4, PLCD1,
PLCD3, PLCG1, PLCG2, PLCH1, PLCH2, PLCL2, PLCXD1, PLCXD2, PLD1, PLD2, PLD3, PLD4, PLD5, PLD6, PLEC, PLEKHA2, PLEKHA3, PLEKHA4, PLEKHA5, PLEKHA6, PLEKHA7, PLEKHA8, PLEKHB1, PLEKHB2, PLEKHF1,
PLEKHF2, PLEKHG1, PLEKHG2, PLEKHG3, PLEKHG4, PLEKHG4B, PLEKHG5, PLEKHG6, PLEKHH1, PLEKHH2, PLEKHJ1, PLEKHM1, PLEKHM2, PLEKHM3, PLEKHN1, PLEKHO1, PLEKHO2, PLGRKT, PLIN3, PLIN4, PLIN5, PLK1, PLK2, PLK3, PLK4,
PLK5, PLLP, PLOD1, PLOD2, PLOD3, PLPBP, PLPP3, PLPP4, PLPP5, PLPP6, PLPPR2, PLPPR5, PLS1, PLS3, PLSCR1, PLSCR3, PLSCR4, PLTP, PLXDC1, PLXDC2, PLXNA1, PLXNA2, PLXNA3, PLXNA4, PLXNB1,
PLXNB2, PLXNB3, PLXNC1, PLXND1, PM20D2, PMAIP1, PMEL, PMEPA1, PMF1, PML, PMM1, PMM2, PMP22, PMPCA, PMS1, PMS2, PMVK, PNCK, PNKD, PNKP, PNLIPRP1, PNLIPRP2, PNMA1, PNMA2, PNMA5,
PNMT, PNOC, PNP, PNPLA1, PNPLA2, PNPLA3, PNPLA6, PNPLA7, PNPLA8, PNPO, PNRC1, PNRC2, POC1A, POC1B, POC5, PODNL1, PODXL, PODXL2, POFUT1, POFUT2, POFUT3, POFUT4, POGK, POGLUT1, POGLUT3,
POGZ, POLA1, POLA2, POLD1, POLD2, POLD3, POLD4, POLDIP3, POLE, POLE2, POLE3, POLE4, POLG, POLG2, POLH, POLI, POLK, POLL, POLM, POLN, POLR1A, POLR1B, POLR1C, POLR1D, POLR1E,
POLR1G, POLR1H, POLR2A, POLR2B, POLR2C, POLR2E, POLR2F, POLR2G, POLR2H, POLR2I, POLR2J, POLR2J3, POLR2L, POLR2M, POLR3A, POLR3B, POLR3C, POLR3E, POLR3F, POLR3G, POLR3H, POLR3K, POLRMT, POM121, POM121C,
POM121L2, POMGNT1, POMK, POMP, POMT1, POMT2, PON1, PON2, POP1, POP4, POP7, POPDC1, POPDC3, POR, PORCN, POT1, POU2AF1, POU2AF3, POU2F1, POU2F2, POU2F3, POU3F1, POU3F2, POU4F1, POU4F2,
POU4F3, POU5F1, POU5F2, POU6F1, PPA1, PPAN, PPARA, PPARD, PPARG, PPARGC1B, PPAT, PPCS, PPDPF, PPEF1, PPFIA1, PPFIA2, PPFIA3, PPFIA4, PPFIBP1, PPFIBP2, PPHLN1, PPIA, PPIB, PPIC, PPID,
PPIE, PPIF, PPIG, PPIH, PPIL3, PPIL4, PPIL6, PPIP5K2, PPL, PPM1A, PPM1B, PPM1D, PPM1E, PPM1F, PPM1G, PPM1H, PPM1J, PPM1K, PPM1L, PPM1N, PPME1, PPOX, PPP1CA, PPP1CB, PPP1CC,
PPP1R10, PPP1R11, PPP1R12A, PPP1R12B, PPP1R12C, PPP1R13B, PPP1R13L, PPP1R14B, PPP1R14C, PPP1R15B, PPP1R16A, PPP1R16B, PPP1R18, PPP1R1A, PPP1R1B, PPP1R2, PPP1R21, PPP1R26, PPP1R27, PPP1R35, PPP1R36, PPP1R37, PPP1R3B, PPP1R3D, PPP1R3E,
PPP1R3F, PPP1R3G, PPP1R7, PPP1R8, PPP1R9A, PPP1R9B, PPP2CA, PPP2R1A, PPP2R1B, PPP2R2A, PPP2R2B, PPP2R2C, PPP2R2D, PPP2R3A, PPP2R3B, PPP2R3C, PPP2R5A, PPP2R5B, PPP2R5C, PPP2R5E, PPP3CA, PPP3CB, PPP3CC, PPP3R1, PPP4C,
PPP4R1, PPP4R2, PPP4R3A, PPP4R3B, PPP4R4, PPP5C, PPP5D1P, PPP6C, PPP6R1, PPP6R2, PPP6R3, PPRC1, PPT2, PPTC7, PPWD1, PQBP1, PRADC1, PRAF2, PRAG1, PRAME, PRAP1, PRB2, PRC1, PRCC, PRCD,
PRCP, PRDM1, PRDM10, PRDM11, PRDM12, PRDM15, PRDM2, PRDM4, PRDM5, PRDM6, PRDM8, PRDX1, PRDX2, PRDX3, PRDX4, PRDX5, PRDX6, PREB, PRELID2, PRELID3A, PRELP, PREP, PREX1, PREX2, PRF1,
PRH1, PRICKLE1, PRICKLE2, PRICKLE3, PRICKLE4, PRIM1, PRIM2, PRIMA1, PRIMPOL, PRKAA1, PRKAA2, PRKAB2, PRKACA, PRKACB, PRKAG1, PRKAG2, PRKAR1A, PRKAR1B, PRKAR2A, PRKAR2B, PRKCA, PRKCB, PRKCD, PRKCE, PRKCG,
PRKCH, PRKCI, PRKCQ, PRKCSH, PRKCZ, PRKD1, PRKD2, PRKD3, PRKDC, PRKG1, PRKG2, PRKN, PRKRA, PRKRIP1, PRMT1, PRMT2, PRMT2IP, PRMT3, PRMT5, PRMT6, PRMT7, PRMT8, PRMT9, PRNP, PROC,
PROCA1, PROCR, PRODH2, PROK2, PROKR1, PROM2, PRORP, PROS1, PROSER1, PROSER3, PROX1, PROZ, PRP4K, PRPF19, PRPF31, PRPF38A, PRPF38B, PRPF39, PRPF4, PRPF40A, PRPF40B, PRPF6, PRPH, PRPS1, PRPS2,
PRPSAP1, PRPSAP2, PRR11, PRR12, PRR14, PRR14L, PRR15, PRR22, PRR25, PRR29, PRR3, PRR34, PRR36, PRR4, PRR5, PRR5-ARHGAP8, PRR5L, PRR7, PRRC1, PRRC2B, PRRG2, PRRG4, PRRT1, PRRT2, PRRT3,
PRRT4, PRRX1, PRRX2, PRSS12, PRSS21, PRSS22, PRSS23, PRSS27, PRSS33, PRSS35, PRSS36, PRSS51, PRSS56, PRSS8, PRTFDC1, PRTG, PRTN3, PRUNE1, PRUNE2, PRX, PRXL2A, PRXL2B, PRXL2C, PSAP, PSAPL1,
PSAT1, PSCA, PSD, PSD2, PSD3, PSD4, PSEN1, PSEN2, PSENEN, PSG3, PSG4, PSG6, PSIP1, PSKH1, PSMA1, PSMA2, PSMA4, PSMA5, PSMA6, PSMA7, PSMB10, PSMB2, PSMB3, PSMB5, PSMB6,
PSMB7, PSMB9, PSMC2, PSMC3, PSMC3IP, PSMC4, PSMC5, PSMC6, PSMD1, PSMD10, PSMD11, PSMD12, PSMD13, PSMD14, PSMD2, PSMD3, PSMD4, PSMD6, PSMD7, PSMD8, PSMD9, PSME1, PSME2, PSME3, PSME3IP1,
PSME4, PSMF1, PSMG1, PSMG2, PSMG3, PSMG4, PSORS1C1, PSPH, PSRC1, PSTK, PSTPIP1, PSTPIP2, PTAR1, PTBP1, PTBP2, PTBP3, PTCD1, PTCD2, PTCD3, PTCH1, PTCH2, PTCHD1, PTCHD4, PTDSS1, PTEN,
PTER, PTF1A, PTGDS, PTGER1, PTGER2, PTGER3, PTGER4, PTGES, PTGES2, PTGES3, PTGES3L, PTGFR, PTGIR, PTGIS, PTGR1, PTGR2, PTGR3, PTGS1, PTGS2, PTH1R, PTH2, PTHLH, PTK2, PTK2B, PTK6,
PTK7, PTMA, PTMS, PTOV1, PTP4A1, PTP4A2, PTP4A3, PTPA, PTPDC1, PTPMT1, PTPN1, PTPN11, PTPN12, PTPN13, PTPN18, PTPN2, PTPN21, PTPN23, PTPN4, PTPN5, PTPN6, PTPN7, PTPN9, PTPRA, PTPRB,
PTPRCAP, PTPRD, PTPRE, PTPRF, PTPRH, PTPRJ, PTPRK, PTPRN, PTPRN2, PTPRO, PTPRS, PTPRT, PTPRU, PTPRZ1, PTRH1, PTRH2, PTRHD1, PTS, PTTG1, PTTG1IP, PUDP, PUF60, PUM1, PUM2, PUM3,
PURA, PURB, PURG, PUS1, PUS10, PUS7, PUS7L, PUSL1, PVALEF, PVR, PWP1, PWP2, PWWP2A, PWWP3A, PXDC1, PXDN, PXK, PXMP2, PXMP4, PXN, PXYLP1, PYCARD, PYCR1, PYCR2, PYCR3,
PYGB, PYGL, PYGM, PYGO1, PYGO2, PYM1, PYROXD1, PYROXD2, PYURF, PYY, QARS1, QDPR, QKI, QNG1, QPCT, QPCTL, QPRT, QRFPR, QRICH1, QSER1, QSOX1, QSOX2, QTGAL, QTMAN, QTRT1,
QTRT2, R3HCC1, R3HCC1L, R3HDM1, R3HDM2, R3HDM4, RAB10, RAB11A, RAB11B, RAB11FIP1, RAB11FIP2, RAB11FIP3, RAB11FIP4, RAB11FIP5, RAB12, RAB13, RAB15, RAB17, RAB18, RAB1A, RAB1B, RAB20, RAB21, RAB22A, RAB23,
RAB26, RAB27A, RAB28, RAB29, RAB2A, RAB2B, RAB30, RAB31, RAB33B, RAB34, RAB35, RAB36, RAB37, RAB38, RAB3A, RAB3D, RAB3GAP1, RAB3GAP2, RAB3IL1, RAB3IP, RAB40B, RAB40C, RAB43, RAB4A, RAB4B,
RAB5B, RAB5IF, RAB6A, RAB6B, RAB7A, RAB7B, RAB8A, RAB8B, RAB9B, RABAC1, RABEP1, RABEP2, RABGAP1, RABGAP1L, RABGEF1, RABGGTA, RABL2B, RABL3, RABL6, RAC1, RAC2, RAC3, RACGAP1, RACK1, RAD1,
RAD17, RAD18, RAD21, RAD21L1, RAD23A, RAD23B, RAD50, RAD51, RAD51AP1, RAD51AP2, RAD51C, RAD51D, RAD52, RAD54L, RAD9A, RAD9B, RADX, RAE1, RAET1E, RAF1, RAG1, RAI1, RAI14, RAI2, RALA,
RALB, RALBP1, RALGAPB, RALGDS, RALGPS1, RALGPS2, RALY, RALYL, RAMP1, RAN, RANBP1, RANBP10, RANBP17, RANBP3, RANBP6, RANBP9, RANGAP1, RANGRF, RAP1A, RAP1B, RAP1GAP, RAP1GAP2, RAP1GDS1, RAP2A, RAP2B,
RAP2C, RAPGEF2, RAPGEF3, RAPGEF4, RAPGEF5, RAPGEF6, RAPGEFL1, RAPH1, RARA, RARB, RARG, RARRES1, RARS2, RASA1, RASA2, RASA3, RASA4, RASAL1, RASAL2, RASAL3, RASD1, RASD2, RASEF, RASGEF1A, RASGEF1B,
RASGEF1C, RASGRF1, RASGRF2, RASGRP2, RASGRP4, RASIP1, RASL10A, RASL10B, RASL11A, RASL11B, RASSF1, RASSF10, RASSF2, RASSF3, RASSF4, RASSF5, RASSF7, RASSF8, RAVER1, RAVER2, RAX2, RB1, RB1CC1, RBAK, RBAK-RBAKDN,
RBBP4, RBBP5, RBBP6, RBBP7, RBBP8, RBBP9, RBFA, RBFOX1, RBFOX2, RBFOX3, RBIS, RBKS, RBL1, RBL2, RBM10, RBM11, RBM12, RBM12B, RBM14, RBM15, RBM15B, RBM19, RBM20, RBM22, RBM24,
RBM25, RBM26, RBM28, RBM3, RBM33, RBM34, RBM38, RBM39, RBM4, RBM42, RBM43, RBM45, RBM47, RBM48, RBM4B, RBM5, RBM6, RBM7, RBM8A, RBMS1, RBMS3, RBMX2, RBP1, RBPJ, RBPMS,
RBPMS2, RBSN, RBX1, RC3H1, RC3H2, RCAN1, RCAN2, RCAN3, RCBTB1, RCBTB2, RCC1, RCC1L, RCC2, RCCD1, RCE1, RCHY1, RCL1, RCN1, RCN2, RCOR1, RCOR2, RCOR3, RD3, RDH10, RDH11,
RDH13, RDH5, RDM1, RDX, REC8, RECK, RECQL4, RECQL5, REEP2, REEP3, REEP5, REEP6, REL, RELA, RELB, RELCH, RELL1, RELL2, RELT, RENBP, REPIN1, REPS1, REPS2, RER1, RERE,
RERG, RESF1, RESP18, REST, RET, RETREG1, RETREG2, RETREG3, REV1, REV3L, REX1BD, REXO2, REXO4, REXO5, RFC1, RFC2, RFC4, RFC5, RFESD, RFFL, RFK, RFLNA, RFNG, RFPL2, RFTN1,
RFWD3, RFX1, RFX2, RFX3, RFX4, RFX5, RFX6, RFX7, RFXANK, RFXAP, RGCC, RGL1, RGL2, RGL3, RGMA, RGMB, RGN, RGP1, RGS10, RGS12, RGS14, RGS16, RGS17, RGS19, RGS2,
RGS20, RGS3, RGS5, RGS7, RGS8, RGS9, RGS9BP, RHBDD1, RHBDD2, RHBDD3, RHBDF1, RHBDF2, RHBDL2, RHBDL3, RHCE, RHCG, RHEB, RHEBL1, RHOA, RHOBTB1, RHOBTB2, RHOBTB3, RHOC, RHOD, RHOF,
RHOG, RHOJ, RHOQ, RHOT1, RHOT2, RHOU, RHPN1, RHPN2, RIBC1, RIC1, RIC3, RIC8A, RIC8B, RICTOR, RIDA, RIF1, RIGI, RIIAD1, RILP, RILPL1, RIMKLA, RIMKLB, RIMOC1, RIMS1, RIMS2,
RIMS3, RIMS4, RIN1, RIN2, RIN3, RING1, RINL, RINT1, RIOK1, RIOK2, RIOK3, RIOX2, RIPK1, RIPK2, RIPK4, RIPOR1, RIPOR2, RIPOR3, RIPPLY2, RIT1, RITA1, RLBP1, RLF, RLIG1, RLIM,
RMC1, RMDN1, RMDN2, RMDN3, RMI1, RMI2, RMND1, RMND5A, RMND5B, RMP64, RNASE1, RNASE11, RNASE13, RNASE4, RNASE8, RNASEH1, RNASEH2C, RNASEK, RNASEK-C17orf49, RNASEL, RNASET2, RND1, RND2, RND3, RNF10,
RNF103, RNF11, RNF111, RNF113A, RNF114, RNF115, RNF121, RNF122, RNF123, RNF125, RNF126, RNF13, RNF130, RNF138, RNF139, RNF14, RNF141, RNF144A, RNF144B, RNF145, RNF148, RNF149, RNF150, RNF152, RNF157,
RNF166, RNF167, RNF168, RNF169, RNF170, RNF180, RNF182, RNF183, RNF185, RNF187, RNF19A, RNF19B, RNF2, RNF207, RNF208, RNF213, RNF214, RNF215, RNF216, RNF217, RNF220, RNF222, RNF223, RNF225, RNF227,
RNF24, RNF25, RNF31, RNF32, RNF34, RNF38, RNF4, RNF40, RNF41, RNF43, RNF44, RNF5, RNF6, RNF7, RNF8, RNFT1, RNFT2, RNGTT, RNH1, RNMT, RNPEP, RNPEPL1, RNPS1, RO60, ROBO1,
ROBO2, ROBO3, ROCK1, ROCK2, ROGDI, ROM1, ROMO1, ROPN1L, ROR1, ROR2, RORA, RORB, RP2, RP9, RPA1, RPA2, RPA3, RPAIN, RPAP1, RPAP3, RPF2, RPGR, RPGRIP1, RPGRIP1L, RPH3A,
RPH3AL, RPIA, RPL10, RPL10A, RPL11, RPL12, RPL13, RPL13A, RPL14, RPL15, RPL18, RPL19, RPL22, RPL23, RPL23A, RPL26, RPL26L1, RPL27, RPL27A, RPL28, RPL29, RPL3, RPL30, RPL31, RPL32,
RPL34, RPL35, RPL35A, RPL36, RPL36A, RPL36A-HNRNPH2, RPL36AL, RPL37, RPL38, RPL39, RPL39L, RPL5, RPL6, RPL7, RPL7A, RPL8, RPL9, RPLP0, RPLP1, RPLP2, RPN1, RPP14, RPP25, RPP25L, RPP38,
RPP40, RPRD1A, RPRD1B, RPRD2, RPRM, RPS10, RPS10-NUDT3, RPS11, RPS12, RPS13, RPS14, RPS15, RPS15A, RPS16, RPS17, RPS18, RPS19, RPS19BP1, RPS2, RPS21, RPS24, RPS25, RPS26, RPS27, RPS27L,
RPS28, RPS29, RPS3A, RPS4X, RPS5, RPS6, RPS6KA1, RPS6KA2, RPS6KA3, RPS6KA4, RPS6KA5, RPS6KA6, RPS6KB1, RPS6KB2, RPS6KC1, RPS6KL1, RPS7, RPS8, RPS9, RPTOR, RPUSD1, RPUSD2, RPUSD3, RPUSD4, RRAD,
RRAGA, RRAGB, RRAGC, RRAGD, RRAS, RRAS2, RREB1, RRM1, RRM2, RRM2B, RRN3, RRP1, RRP12, RRP15, RRP1B, RRP36, RRP7A, RRP8, RRS1, RSAD1, RSBN1, RSBN1L, RSF1, RSKR, RSL1D1,
RSPH1, RSPH14, RSPH3, RSPH9, RSPO1, RSPO2, RSPO4, RSPRY1, RSRC1, RSRC2, RSRP1, RSU1, RTBDN, RTEL1-TNFRSF6B, RTF1, RTF2, RTKN, RTKN2, RTL10, RTL5, RTL8A, RTL8B, RTL8C, RTN1, RTN2,
RTN3, RTN4, RTN4R, RTN4RL1, RTN4RL2, RTTN, RUBCN, RUBCNL, RUFY1, RUFY2, RUFY3, RUFY4, RUMY1, RUMY2, RUNDC1, RUNDC3A, RUNDC3B, RUNX1, RUNX1T1, RUNX2, RUNX3, RUSC1, RUSC2, RUVBL1, RUVBL2,
RWDD1, RWDD2A, RWDD3, RWDD4, RXFP4, RXRA, RXRB, RXYLT1, RYBP, RYK, RYR2, RYR3, S100A1, S100A10, S100A11, S100A13, S100A14, S100A16, S100A2, S100A4, S100A5, S100A9, S100B, S100P, S100PBP,
S100Z, S1PR1, S1PR2, S1PR5, SAAL1, SAC3D1, SACK1B, SACK1C, SACK1E, SACK1F, SACK1G, SACM1L, SACS, SAE1, SAFB, SAFB2, SAG, SALL1, SALL2, SALL4, SAMD10, SAMD11, SAMD13, SAMD14, SAMD3,
SAMD4A, SAMD4B, SAMD5, SAMD8, SAMM50, SAMTOR, SANBR, SAP130, SAP18, SAP25, SAP30, SAP30BP, SAP30L, SAPCD1, SAPCD2, SAR1A, SAR1B, SARAF, SARDH, SARM1, SARNP, SARS1, SARS2, SART3, SASS6,
SAT1, SAT2, SATB1, SATB2, SAV1, SAXO1, SAXO2, SAXO4, SAXO5, SAXO6, SBF2, SBK2, SBNO1, SBNO2, SBSN, SC5D, SCAF1, SCAF11, SCAF4, SCAF8, SCAI, SCAMP1, SCAMP2, SCAMP3, SCAMP4,
SCAMP5, SCAND3, SCAP, SCAPER, SCARA3, SCARA5, SCARB1, SCARB2, SCARF1, SCCPDH, SCD, SCD5, SCFD1, SCFD2, SCG3, SCG5, SCGB1D2, SCHIP1, SCIN, SCLT1, SCLY, SCMH1, SCML2, SCN1B, SCN3B,
SCN4A, SCN4B, SCN5A, SCN7A, SCN8A, SCN9A, SCNM1, SCNN1A, SCNN1B, SCO1, SCO2, SCOC, SCPEP1, SCRIB, SCRN2, SCRN3, SCRT1, SCUBE1, SCUBE2, SCUBE3, SCYL1, SCYL2, SCYL3, SDC1, SDC2,
SDC3, SDC4, SDCBP, SDCBP2, SDCCAG8, SDE2, SDF2, SDF2L1, SDF4, SDHA, SDHAF1, SDHAF2, SDHAF3, SDHAF4, SDHB, SDHC, SDHD, SDK1, SDK2, SDR16C5, SDR39U1, SDSL, SEC11A, SEC11C, SEC13,
SEC14L1, SEC14L2, SEC14L3, SEC14L5, SEC22A, SEC22C, SEC23A, SEC23IP, SEC24B, SEC24C, SEC24D, SEC31A, SEC31B, SEC61A1, SEC61A2, SEC61B, SEC61G, SEC62, SEC63, SECISBP2, SECISBP2L, SEH1L, SEL1L, SEL1L2, SEL1L3,
SELE, SELENBP1, SELENOF, SELENOH, SELENOI, SELENOK, SELENOM, SELENOO, SELENOP, SELENOS, SELENOT, SELENOW, SELL, SEM1, SEMA3A, SEMA3B, SEMA3C, SEMA3D, SEMA3F, SEMA3G, SEMA4A, SEMA4B, SEMA4C, SEMA4D, SEMA4F,
SEMA4G, SEMA5B, SEMA6A, SEMA6C, SEMA6D, SEMA7A, SENP1, SENP2, SENP3, SENP3-EIF4A1, SENP5, SENP6, SENP7, SENP8, SEPHS1, SEPTIN1, SEPTIN10, SEPTIN11, SEPTIN2, SEPTIN3, SEPTIN4, SEPTIN5, SEPTIN6, SEPTIN7, SEPTIN8,
SEPTIN9, SERAC1, SERBP1, SERF2, SERGEF, SERHL2, SERINC2, SERINC4, SERINC5, SERP1, SERPINA1, SERPINB1, SERPINB6, SERPINB8, SERPINE1, SERPINE2, SERPING1, SERPINI1, SERTAD1, SERTAD2, SERTAD3, SERTAD4, SERTM1, SESN1, SESN2,
SESN3, SESTD1, SET, SETBP1, SETD1A, SETD1B, SETD2, SETD3, SETD4, SETD5, SETD6, SETD7, SETD9, SETDB1, SETDB2, SETMAR, SETX, SEZ6, SEZ6L, SEZ6L2, SF1, SF3A1, SF3A2, SF3A3, SF3B1,
SF3B2, SF3B3, SF3B4, SF3B5, SF3B6, SFI1, SFMBT1, SFMBT2, SFN, SFPQ, SFR1, SFRP1, SFRP4, SFRP5, SFSWAP, SFT2D1, SFT2D2, SFT2D3, SFTPA2, SFTPB, SFTPC, SFXN1, SFXN2, SFXN3, SFXN4,
SFXN5, SGCA, SGCB, SGF29, SGK1, SGK2, SGK3, SGMS1, SGMS2, SGO2, SGPL1, SGPP2, SGSH, SGSM1, SGSM2, SGSM3, SGTB, SH2B1, SH2B2, SH2B3, SH2D2A, SH2D3A, SH2D3C, SH2D4A, SH2D5,
SH2D6, SH2D7, SH3BGR, SH3BGRL, SH3BGRL2, SH3BGRL3, SH3BP1, SH3BP2, SH3BP4, SH3BP5, SH3BP5L, SH3D19, SH3GL1, SH3GL3, SH3GLB1, SH3GLB2, SH3KBP1, SH3PXD2A, SH3PXD2B, SH3RF1, SH3RF2, SH3RF3, SH3TC1, SH3YL1, SHANK1,
SHANK2, SHARPIN, SHB, SHBG, SHC1, SHC4, SHCBP1, SHF, SHFL, SHH, SHISA2, SHISA3, SHISA4, SHISA5, SHISA7, SHISA8, SHISA9, SHISAL1, SHISAL2B, SHKBP1, SHLD2, SHLD3, SHMT1, SHMT2, SHOC2
